Organism: Homo sapiens
Source: Rat Genome Database Pathway Ontology annotations
Evidence codes: EXP inferred from experiment

Genes annotated directly: EXP from SMPDB (5):
PDXK ALPL PDXP PNPO AOX1

Pathway: hypophosphatasia pathway
A genetic metabolic disorder due to impaired bone alkaline phosphatase activity and manifesting in a range of phenotypes.
Identifier: PW:0001881
Synonyms: hypophosphatasia disease pathway
Parent terms: is a inborn error of metal metabolism pathway
